Disease: trichorhinophalangeal syndrome type III
Species: Xenopus laevis
Database: Alliance of Genome Resources disease annotations
Description: A syndrome that is characterized by sparse hair, beaked nose, long upper lip, and severe metacarpophalangeal shortening and has material basis in heterozygous mutation in the TRPS1 gene on chromosome 8q23.
Identifier: DOID:0080376
Synonyms: Sugio-Kajii syndrome; trichorhinophalangeal syndrome type 3; TRPS3
Parent terms: is a autosomal dominant disease; is a hair disease; is a Congenital Foot Deformities; is a Facies; is a Congenital Hand Deformities; is a Trichorhinophalangeal Syndrome
Evidence codes: IEA electronic annotation

Associated genes (2):
- trps1.L (transcriptional repressor GATA binding 1 L homeolog): implicated via orthology, IEA based on TRPS1 (Hsa)
- trps1.S (transcriptional repressor GATA binding 1 S homeolog): implicated via orthology, IEA based on TRPS1 (Hsa)
